Phenotype: actin cytoskeleton dynamics phenotype
Species: Caenorhabditis elegans
Database: WormBase phenotype annotations
Description: Any variation in the dynamic structural changes to the arrangement of constituent parts of cytoskeletal structures comprising actin filaments and their associated proteins compared to control.
Identifier: WBPhenotype:0001346
Synonyms: actin cytoskeleton dynamics variant
Parent terms: is a actin organization biogenesis phenotype
Child terms with annotated genes: decreased recruitment of actin upon wounding (4)

Genes whose perturbation gives this phenotype (26):
- arx-2 (Actin-related protein 2): (RNAi) WBPaper00040933
- cdc-42 (Cell division control protein 42 homolog): (RNAi) WBPaper00028408
- ced-1 (Cell death abnormality protein 1): (allele) WBPaper00044390
- ced-10 (Ras-related protein ced-10): (allele) WBPaper00050421
- ced-3 (Cell death protein 3 subunit p17): (RNAi) WBPaper00025002
- chc-1 (putative clathrin heavy chain 1): (RNAi) WBPaper00043929
- dyn-1 (Dynamin): (RNAi) WBPaper00034638
- ect-2 (Protein ECT2): (RNAi) WBPaper00028408
- egg-3 (Protein tyrosine phosphatase-like protein egg-3): (RNAi) WBPaper00031014
- egl-43 (Zinc finger protein egl-43): (RNAi) WBPaper00045639
- epn-1 (ENTH domain-containing protein): (RNAi) WBPaper00043929
- F53E2.2 (Actin-depolymerizing factor 1): (RNAi) WBPaper00043929
- fln-1 (Calponin-homology (CH) domain-containing protein;FiLamiN (actin binding protein) homolog): (allele) WBPaper00037051
- gex-3 (Membrane-associated protein gex-3): (RNAi) WBPaper00040933
- lst-4 (PX domain-containing protein;Sorting nexin lst-4): (RNAi) WBPaper00050421
- ptrn-1 (Patronin (microtubule-binding protein) homolog): (allele) WBPaper00053875
- R10H10.3 (CUB domain-containing protein): (allele) WBPaper00002181
- rho-1 (Ras-like GTP-binding protein rhoA): (RNAi) WBPaper00028408
- spe-26 (Spermatocyte protein spe-26): (allele) WBPaper00002181
- T21E12.5 (Guided entry of tail-anchored proteins factor 1): (allele) WBPaper00066495
- T21E12.6 (ncRNA): (allele) WBPaper00066495
- tiam-1 (DH domain-containing protein): (allele) WBPaper00066495
- tth-1 (Thymosin beta): (allele) WBPaper00023907
- unc-5 (Netrin receptor unc-5): (allele) WBPaper00066495
- unc-60 (Actin-depolymerizing factor 2): (RNAi) WBPaper00045029
- vab-1 (Ephrin receptor 1): (allele) WBPaper00040551

Further genes annotated to more specific terms (4):
- tba-2 (Tubulin alpha-2 chain)
- tba-4 (Tubulin alpha chain)
- tbb-1 (Tubulin beta chain)
- tbb-2 (Tubulin beta-2 chain)
